# superoxide-generating NADPH oxidase activator activity

Organism: Canis lupus familiaris
Source: Gene Ontology annotations
Aspect: molecular function
Evidence codes: IBA biological aspect of ancestor; IEA electronic annotation; ISS sequence or structural similarity

Binds to and increases the activity of the enzyme superoxide-generating NADPH oxidase.

Genes annotated directly (3):
- NCF1 (neutrophil cytosolic factor 1): enables, IEA
- NCF4 (neutrophil cytosolic factor 4): enables, IEA; IBA
- PDGFB (platelet derived growth factor subunit B): enables, ISS

Genes annotated directly: enables, IBA; IEA (5):
- NCF2 (neutrophil cytosolic factor 2)
- NOXA1 (NADPH oxidase activator 1)
- NOXO1 (NADPH oxidase organizer 1)
- SH3PXD2A (SH3 and PX domains 2A)
- SH3PXD2B (SH3 and PX domains 2B)

Identifier: GO:0016176
Parent terms: is a enzyme activator activity
